Organism: Rattus norvegicus
Source: Reactome, Enrichment Map gene sets
Note: members projected from human orthologs

Genes (24):
- Atp1b4 (ATPase Na+/K+ transporting family member beta 4)
- Hdac1 (histone deacetylase 1)
- Mapk1 (mitogen activated protein kinase 1)
- Mapk3 (mitogen activated protein kinase 3)
- Ncor2 (nuclear receptor co-repressor 2)
- Nedd4l (NEDD4 like E3 ubiquitin protein ligase)
- Parp1 (poly (ADP-ribose) polymerase 1)
- Ppm1a (protein phosphatase, Mg2+/Mn2+ dependent, 1A)
- Rps27a (ribosomal protein S27a)
- Ski (Ski proto-oncogene)
- Skil (SKI-like proto-oncogene)
- Smad2 (SMAD family member 2)
- Smad3 (SMAD family member 3)
- Smad4 (SMAD family member 4)
- Smurf2 (SMAD specific E3 ubiquitin protein ligase 2)
- Snw1 (SNW domain containing 1)
- Tgif1 (TGFB-induced factor homeobox 1)
- Tgif2 (TGFB-induced factor homeobox 2)
- Trim33 (tripartite motif-containing 33)
- Ubb (ubiquitin B)
- Ubbl1 (ubiquitin B like 1)
- Ubc (ubiquitin C)
- Ube2d1 (ubiquitin-conjugating enzyme E2D 1)
- Ube2d3 (ubiquitin-conjugating enzyme E2D 3)

Pathway: Downregulation of SMAD2 3:SMAD4 transcriptional activity
Identifier: 10184705
